# Thymus Neoplasms

Organism: Homo sapiens
Source: Enrichr library DisGeNET
Set type: genes associated with a disease
Resource: https://www.disgenet.org

Genes (23):
BCL2L1, BRAF, CCL5, CD274, DTX1, EGFR, ERCC1, HRAS, KIT, KRT7, LMO1, NOTCH1, OLIG2, POMC, PTCRA, RRM1, SCLY, SST, TAL1, TOP2A, TP53, TRBV20OR9-2, TYMS
